# neurotrophin receptor activity

Organism: Gallus gallus
Source: Gene Ontology annotations
Aspect: molecular function
Evidence codes: IBA biological aspect of ancestor; IEA electronic annotation

Combining with a neurotrophin, any of a family of growth factors that prevent apoptosis in neurons and promote nerve growth, and transmitting the signal to initiate a change in cell activity.

Genes annotated directly (3):
- NTRK1 (neurotrophic receptor tyrosine kinase 1): enables, IEA; IBA
- NTRK2 (neurotrophic receptor tyrosine kinase 2): enables, IEA
- NTRK3 (neurotrophic receptor tyrosine kinase 3): enables, IEA; IBA

Identifier: GO:0005030
Parent terms: is a signaling receptor activity
Child terms with annotated genes: nerve growth factor receptor activity (1); brain-derived neurotrophic factor receptor activity (1)
